# ANKRD2

Organism: Homo sapiens
Source: miEAA, NPInter mature

microRNAs (10):
hsa-miR-1244 hsa-miR-196a-3p hsa-miR-196b-3p hsa-miR-27b-3p hsa-miR-3201 hsa-miR-4289 hsa-miR-505-3p hsa-miR-548p hsa-miR-922 hsa-miR-98-5p
